# factor VIII deficiency

Organism: Rattus norvegicus
Source: Alliance of Genome Resources disease annotations
Evidence codes: IAGP association of genotype and phenotype; IEA electronic annotation; IMP mutant phenotype

A hemophilia that has material basis in Factor VIII deficiency, which results in the formation of fibrin deficient clots which makes coagulation much more prolonged.

Associated genes (18):
- C3 (complement C3): marker via orthology, IEA based on C3 (Hsa)
- C5 (complement C5): marker via orthology, IEA based on C5 (Hsa)
- Cfb (complement factor B): marker via orthology, IEA based on CFB (Hsa)
- Cfp (complement factor properdin): marker via orthology, IEA based on CFP (Hsa)
- F2 (coagulation factor II, thrombin): implicated via orthology, IEA based on F2 (Hsa)
- F8 (coagulation factor VIII): implicated, IAGP PMID:20626616; IMP (F8<em1Sage>) PMID:24931420; IMP (F8<em1Sage>) PMID:31899798; 4 more | implicated via orthology, IEA based on F8 (Hsa), F8 (Mmu), f8 (Dre)
- Fcgr2a (Fc gamma receptor 2A): implicated via orthology, IEA based on FCGR2A (Hsa)
- Fcgr2al1 (Fc gamma receptor 2A like 1): implicated via orthology, IEA based on FCGR2A (Hsa)
- Hmox1 (heme oxygenase 1): implicated via orthology, IEA based on HMOX1 (Hsa)
- Ifng (interferon gamma): implicated via orthology, IEA based on IFNG (Hsa)
- Il10 (interleukin 10): implicated via orthology, IEA based on IL10 (Hsa)
- Lman1 (lectin, mannose-binding, 1): implicated via orthology, IEA based on LMAN1 (Hsa)
- Mcfd2 (multiple coagulation factor deficiency 2, ER cargo receptor complex subunit): implicated via orthology, IEA based on MCFD2 (Hsa)
- Mthfr (methylenetetrahydrofolate reductase): implicated via orthology, IEA based on MTHFR (Hsa)
- Plat (plasminogen activator, tissue type): implicated via orthology, IEA based on PLAT (Hsa)
- RT1-Ba (RT1 class II, locus Ba): implicated via orthology, IEA based on HLA-DQA1 (Hsa)
- Tfpi (tissue factor pathway inhibitor): implicated via orthology, IEA based on TFPI (Hsa)
- Tgfb1 (transforming growth factor, beta 1): implicated via orthology, IEA based on TGFB1 (Hsa)

Identifier: DOID:12134
Synonyms: classic hemophilia; classic hemophilia A; classic hemophilias; congenital factor 8 deficiency; congenital factor VIII deficiency; congenital factor VIII disorder
Parent terms: is a hemophilia; is a X-linked recessive disease; is a hemorrhagic disease; is a Inherited Blood Coagulation Disease; is a Coagulation Protein Disorders
Child terms with annotated genes: autosomal hemophilia A (1)
